Organism: Mus musculus
Source: miEAA, GO Annotations indirect mature

microRNAs (7):
mmu-let-7b-5p, mmu-miR-129-5p, mmu-miR-17-5p, mmu-miR-1892, mmu-miR-1b-3p, mmu-miR-3078-5p, mmu-miR-741-3p

microRNA set: axial mesoderm morphogenesis (GO:0048319)
